MP_ABNORMAL_ARCUS_ANTERIOR_MORPHOLOGY
Mus musculus, MSigDB 2026.2.Mm, Mammalian Phenotype Ontology

any structural anomaly in the arch that connects the lateral masses of the atlas anteriorly and articulates with the anterior articular facet of the dens of the axis

Exact source: MP:0009879

Members (10):
Chrd, Hoxb2, Hoxd1, Hoxd3, Kmt2a, Nkx3-2, Pcgf6, Tasp1, Tbx1, Tshz1
